lateral group of nuclei, right, ventral division
Homo sapiens, Harmonizome dataset Allen Brain Atlas Adult Human Brain Tissue Gene Expression Profiles

Set type: tissue
Association: gene-tissue associations by differential expression of gene across tissues
Measurement: gene expression by microarray

High expression (811):
RGS3, TBC1D16, PITPNM1, SPATA22, BUD31, FAM32A, OTUB2, DPP3, SLC27A4, KIFC3, OPN1MW, CASQ2, SLC19A4P, CHRNA4, CPNE7, MIMS2, CACNA1G, ADARB2, PLEKHJ1, RAB5C, FAM20C, FZD8, DBNDD1, TMEM131, ENPP5,
ABHD11, TMEM50B, SHISAL1, CS, PTDSS2, EPHX1, CPLX3, COPS5, HARS1, NEXN, PTAR1, CLMN, GALM, SLC35E1, LINC00334, PITPNC1, NEU4, MARCHF3, FAM20A, LCNL1, SEC24C, QTGAL, MMP15, HCN2, GSG1L,
RGS16, PTPN4, ARSA, SPHAR, QARS, SLC35C1, ASCL2, NKD1, STK35, CDK16, DNASE1L3, ALKBH6, TAFA4, CARD11, DIPK1C, AHSA1, POLRMT, RAB29, CHST10, BSG, CELF2, GTF2IRD1, OSBPL5, VENTX, DTX2,
FAM110A, SYT9, TGFBR2, GABBR1, CIT, SHISA9, ABHD12B, AMOTL1, LHFPL3, ADGRA1, PALM2AKAP2, MRPL12, SESTD1, VASH2, VOPP1, CHRNA2, CYTH2, RGS8, RORA, ITGA6, PTPN3, PRKCH, ALDH4A1, ZDHHC22, GDPD5,
FZD9, UBL4B, CILK1, RDH12, DECR1, MYO1B, LRRTM1, GALNTL6, TMEM65, APH1A, BDH2, ETFDH, EPN3, ANKRD9, FSTL4, TSPAN14, COL4A3, GRIN2D, TAP1, ANXA6, STS, HMGCL, GOLGA2P7, AIFM3, INPP5A,
LRTM2, LOC100129781, NTNG1, NUDT22, B3GLCT, OPRL1, SPHK2, ATP10A, RGS19, IRAG1, COL4A4, C3orf70, EPS15L1, SLC8A3, NSDHL, MGC12916, KCNQ3, FAM86B1, HCN4, RASSF3, GDF10, FSCN1, PLOD1, RTTN, PCP4,
ADGRG6, GPR4, NMNAT1, CDH6, ADCY8, KITLG, SETD7, SMCO2, GALNT14, MAP4, IDI2, CNKSR3, PCDHB10, SLC35F6, SLC16A14, RSRC1, TMEM41A, NOD1, BCHE, KCTD17, ETFB, DIPK1B, UBA1, EVI5L, CNTN4,
ATP2A2, PROX1, SHISA4, SLC38A7, C8orf33, ROGDI, DLST, PLAUR, AIRIM, TP53I3, SHOX2, GRIP2, SESN3, ENG, SLC5A6, URM1, CLPTM1, HABP2, MAP4K2, DPP9, POFUT4, NMT2, FRAS1, NDUFS3, CALML3,
SOX14, CYLD, D2HGDH, GDF1, SAMD5, DLGAP3, ST8SIA6, PYGM, TANGO2, STXBP6, KNDC1, VANGL1, TRPM4, LEF1, ZDHHC14, TINCR, SEMA4G, RASSF5, GOLGA2P10, IDI1, UXS1, RPS26, DEPTOR, IMPA2, CRH,
TRAPPC1, RBBP9, AGFG1, TAF11, LOC440434, CHST2, TSPAN2, DMBX1, ADGRD1, GAN, MANSC1, PTPRM, CEND1, CLCN7, DEFA5, NPL, PIK3CD, UBTD1, CFL1, SLC6A1, WNT3, MATN3, ATAD2, PCOLCE2, ADRA1D,
TCF7L2, RNF167, NOG, CYP27C1, TANC1, CREG1, HMBS, PAQR9, ASAP1, YARS1, RBM19, METRNL, ZNF260, USP5, MRPS12, GIPC1, STUM, ILDR2, TUBG1, NFASC, KLHL41, CPT2, TLK1, CRAT, DENND2D,
TFE3, BRI3, ELMO1, HYAL2, CXCL11, EQTN, CAPN13, CHAC1, HTR7, TGM2, CD82, ETFA, PCDHB14, CTSC, CINP, C19orf48P, TESK1, SLC4A3, WNT6, HRH3, RASL11A, SMPX, RASGRP2, CHRNA3, SULT2B1,
ZNF423, ASIC4, CHPF, ARFRP1, ANKRD34C, RAB4A, THSD4, MRAP2, LRRC49, ACADS, SYNDIG1L, TRAP1, PTPRS, HOMER2, TRAF4, RDH16, FZR1, WNT5B, LRRC66, RNF182, GJB2, F11, GPR161, RASGRF1, IGSF3,
ACSS1, COL10A1, MIF4GD, PCED1A, FKBP4, PCCB, GCLC, IZUMO4, TGFBR1, GSR, TOM1, SLC25A10, TMEM108, UNC5B-AS1, LAP3, ELAPOR2, RILP, COPS9, INPP4B, KIF1C, SYCE3, PPP2R5D, TRIM21, FRMPD1, PDGFRL,
PRSS23, PFKL, SUCLG2, IQCF2, FZD10-AS1, NTAQ1, OXGR1, ARG2, NELFB, GPR37L1, SCYL1, RUNX1-IT1, ABCA9, PEPD, STK24, IMPA1, CCL19, ADAM12, TMEM214, PTPRJ, C2CD2, ICAM3, ITM2A, USHBP1, DACT3,
SLC12A9, GRAMD2A, OPA3, PSMB8, TNFAIP1, VAV3, MSTO1, PPM1J, GPA33, TBK1, NDUFA1, PPP2CB, HCAR1, SLC2A6, SEZ6L, BMP7, HSPA12A, RER1, CRMA, FICD, MRM1, PRKCSH, ANKEF1, ANGPTL6, ATOH8,
WNT2, DAG1, NDRG2, NADSYN1, EML4, PLXNB1, PKM, MCF2, CTSH, CYFIP2, ACP2, TBX5, EPHX2, CPNE9, PEAK1, CCND1, ROBO1, SZRD1, RAP1GDS1, PAPPA, LINC01260, GABBR2, MMACHC, HTR1B, PLA2G5,
ALOXE3, NOS3, RAC3, CADM4, JAK1, GRWD1, CACNA1C, CTNS, PFKFB2, LY6S-AS1, SLC24A3, HDAC11, IPO4, ABTB3, CA12, SVOPL, SPOCK1, LKAAEAR1, ADHFE1, PEX11G, APC2, EEF2KMT, ZDHHC5, FAM168A, PLA2G15,
XYLT2, FAM86C1P, WLS, CCBE1, KTN1-AS1, ALG11, SHPK, GRIK4, MTSS2, WDR45, ADORA1, ITSN2, ADAM23, METRN, ARHGAP44, LLGL1, AMZ1, NFKBIB, FGF13, RRS1, SHE, MRPL27, MGAT3, PLEKHA7, ERGIC1,
TMED5, FCHSD2, MAP3K11, HSBP1L1, ALG3, LYPLA2, UBIAD1, RUBCNL, TNFSF10, KDM7A-DT, MID1IP1, DNAJC4, CMTR1, FAM182B, MANEA, OR3A2, PTGDS, ENTREP3, OTUD1, METTL16, INHBB, SH3KBP1, SHISA6, DCTN5, COLGALT2,
CYP27A1, EXTL2, PNPLA6, ATP5F1D, MLYCD, BSPRY, LYPD6, ARID5B, SUSD2, HIF3A, NAV1, SLC17A6, SLC6A13, TPD52, PPP5C, SUN2, PRXL2A, RRP12, CTNND1, RBP1, RETSAT, SLC35B2, CETP, KLF12, TMEM141,
MRPS2, ARHGAP18, PPP1R14B, PTHLH, MMGT1, YIF1A, COX7B, NOP9, FAM3A, RAB3C, TCN2, ZNF883, SLC24A2, ZMAT4, DEFB1, POLR1G, KIAA0319, TNFAIP3, CD247, ZNF385A, CARD14, PLCG2, SEMA7A, CD81, SUPT6H,
LYPD6B, ATP2C1, FKBP10, PRKG2, MRPS14, TNFAIP6, DPP6, CAV2, NDUFAF4, LARS2, MARS1, NTS, ZNF366, PLAGL1, ACSL3, EYA4, CPNE4, FEM1C, ITGA5, OC90, ITPK1, FAM53B, EMC6, FLNA, NDRG4,
GRID1, NLGN3, DYNLL2, HEBP2, SDC4, SLC6A17, XIRP2, RAB3A, PLCD3, CACNA2D4, CST3, LOC388849, XPNPEP3, RASD2, ELOVL6, TRPT1, TAF13, AZGP1, P2RY2, SLC7A3, PDHB, ADCY4, STPG1, MEGF6, EXTL3,
KATNIP, NOTCH2NLA, RBPMS2, TRIM35, MEGF9, KCNH5, QPCTL, NCDN, S100A1, PDZD11, BATF2, GAREM2, LHX9, PCDHB9, ABCB10, SLC35A4, SHC1, SSR3, XKR4, CST5, ABHD6, PITPNA, FAM222A, SGCB, SMG9,
SLC38A5, ASCL1, TBL3, CENPB, AGPAT3, RASSF4, TFCP2L1, PHACTR2, MKRN3, DPYS, LRP4, LOC652276, TRIM63, ANHX, SDHC, JOSD2, NDST1, KCNJ14, NOD2, CYP2J2, LRTM3, NARS1, ETHE1, RHOBTB1, DHRS4L2,
ALDH6A1, RGS7BP, HDAC9, CYREN, TSC22D4, NSMCE1, TMX2, GPR35, TEAD4, PLCB4, ENGASE, ATP6V0B, TMX1, ABHD12, SLC38A8, GPR146, ATP6V0A1, HSD11B1, AGPAT5, AAK1, CNTNAP5, ICAM2, TAF8, ZCCHC24, MYF6,
SCN1A, SMPD1, SIL1, MRPL15, POMT2, IL1RAPL1, GBP5, TACSTD2, TRMT13, EPHA8, C1QTNF2, TENM4, R3HCC1, TPP1, GREM2, FUCA2, FLJ38379, LGI3, PEBP4, ZKSCAN1, ACAT1, PLEKHG1, PDE4D, NUDT8, KIT,
KCNA2, MYL2, TAPBPL, NDRG1, DNER, KCNN3, TMEM9B, LRRN1, HIP1R, ATP1A3, ZBTB7A, AP2A1, IL1RAP, GMPPB, PTGER4P2-CDK2AP2P2, C1orf54, MTOR, IFI27L1, SMG5, B3GNT7, ISOC2, CLEC2L, CCDC146, MAPKAPK3, ADM,
LIMS2, RFXANK, WARS1, AHNAK2, NCKAP1L, LRIG1, USP35, CMTM5, FIBCD1, ACP6, TMEM229A, ALG12, ITPA, DGKI, NOTCH2, NBPF4, RITA1, GPSM2, IGFBP1, SCN1B, TAX1BP3, KCNC2, TRNP1, ZNF684, ZAP70,
MRPS18B, SPRY4, SLC16A6P1, NAPA, UGDH, DHX36, SLC67A1, KCNJ9, ARHGEF11, SUOX, RHOBTB2, CKMT1B, ZFHX3, SHISAL2A, MYADML2, CLTCL1, MAMDC2, RNPEPL1, SRARP, RAB8B, EPHA1, PCDHGA1, PSMA7, SEPTIN4, PSMC2,
SLC41A1, ADAMTSL2, ASRGL1, NSMCE2, NTAN1, FIGN, CDADC1, PPARA, EIF4E2, CYB561A3, HARBI1, TMOD3, PRDX2, CBX4, HMOX1, CYP20A1, APRT, PRKACA, TBCB, SQOR, MCUR1, GSTZ1, SYNPR, NLGN4X, KCNK13,
LSAMP, SPOCD1, KLC1, SLC2A13, SRC, GRHPR, RPE65, HAS1, SERINC5, INSYN1, CTIF

Low expression (764):
PALM3, MTIF3, C17orf107, ZNF502, EPHA7, C8orf34, MED26, LRRC2, THUMPD1, FBXO25, PIP5K1B, POLE3, EIF4BP3, POLD3, VSIG8, MXD1, PRRT4, SSTR2, EIF3M, PLEKHO1, TRAPPC2, PAPOLG, JUND, CEP57, IL27RA,
GREB1, STXBP5L, ZNF711, RAPH1, GALNT3, FOSL2, SLC4A11, HERC4, SGSM1, MPPED2, FRG1, TEX10, CNR1, CD24, NPAS1, MSL3, NPTX1, BAG5, LRRC37B, CREBRF, FAM13A, NUPR2, FANCM, ECPAS, MPP3,
VRK1, ZNF273, CDRT4, RIMKLB, PIAS1, SPEM2, MAP3K21, GCOM1, CSNK1G3, LYST, INO80C, YTHDC2, CTBP2, NIPSNAP3B, PENK, HAPLN1, DDX20, CHMP5, CCDC149, LOC644662, PPIL4, PRKCI, ANKRD20A11P, ANKRD20A12P, PRKAA2,
CCDC183, BAIAP2-DT, MPP7, THSD7B, EBAG9, LOC100128239, BAIAP2, GOLGA8EP, GALNT16, PDE3B, ASS1, RNF2, KLRA1P, LOC441728, CCNH, FNDC9, GPX3, MBLAC2, PRRT2, USP37, NDST3, THRA, ZNF596, RPS6KA6, POU2F2,
CNOT6L, LDAF1, TSN, TCP10L3, SFPQ, VAPA, TTC21B, PLG, DOP1A, TNIP3, JAK2, LINC01341, GMCL2, STAC2, RFC3, CRYM, LINC00158, CPLX2, NR4A2, MAN1A1, CUL4B, MGC70870, KNSTRN, EIF4E3, CLEC4G,
SRSF10, DDX50, TWF2, FLJ40288, PTTG2, GSTM3, USP47, RUNDC3B, SARNP, RTL1, RAD18, TUBGCP3, ZNF454, PRPF40B, CD8A, ZNF789, NOS1, AP1S2, SPARCL1, TCAM1P, RUFY3, SCPEP1, FOXP4, TRERF1, LOC389705,
PKP2, ANKRD36B, NAB1, TPT1-AS1, IFT172, TRDN, CCDC59, FAM117B, RFC5, NPM1P39, SPTY2D1, FATE1, C6orf141, PRDM1, PAXIP1-DT, TAF1D, KRABD4, EPCAM, PTTG1, SND1, RPL14, TMEM74, MED7, GEMIN4, NBN,
RIPOR2, RYR2, GPX1P1, NOVA1, PEG10, ANKRD28, DNAJC8, SNCA, HTR1E, GOLGA8J, RAX, OBI1, NEUROD2, KCNG1, ZNF331, MTR, OPTN, SIMC1, SERTAD4, DIAPH1, PRSS2, ANKRD49, METTL5, DFFB, CFAP91,
UBA2, SAMD14, CSGALNACT2, RGPD1, SCAPER, EPB41L4B, PDGFD, TRMT11, RSPH10B, SGCZ, YY2, LOC155060, MICAL1, ZFC3H1, GLIS1, LTB4R, PEX3, TIGD1, WDR19, TAF1B, ING2, LOC646903, LOC100049716, CCDC181, ZNF697,
NCAPG2, CIRSR, LRRC40, LOC729141, XKR6, NEGR1, RNF149, SMARCA1, SLC17A7, ETNK1, MPHOSPH8, ZNF597, MTCL1, RABL2B, KRT18, HCG18, PPM1K, VCL, KIAA1586, KBTBD8, NDUFC2, MBD4, FIGNL2, PTBP3, EXOSC9,
ZNF613, SLC7A14, POM121L8P, HS3ST4, MAFF, SETDB2, GPALPP1, PSIP1, HSPBAP1, CCDC82, SLC27A2, ZNF547, RGPD4, LRP12, SNTG1, RBM26, MGC16142, ESD, ADAM20, CCDC6, GPNMB, PPP1R21, GOLGA3, CCDC144A, ARID4A,
CWC22, MNAT1, IFRD1, BCLAF1, POM121B, RPL39L, LOC100129321, TARBP1, FABP7, RGL1, GSE1, LOC100132240, TOMM70, TRIB3, EIF5, TRAF3, IL11, LOC283788, NPR3, EIF4B, ZNF10, CCNO, ZNF280C, SHF, MORF4L2,
BACH2, GNAS, SIPA1L1, COL22A1, GBP6, GPD2, NXT1, ANKRD12, KBTBD11, ANKRD20A13P, LOC728613, RPL23, SIRT1, ANKRD11, LRRC37BP1, NFXL1, PSMA3-AS1, TMEM200A, LMAN2L, SAXO2, ZNF461, ARB2A, HMGN1, ZNF962P, ZNF354B,
RANBP2, GPR135, OVGP1, ZNF709, IL7, CCDC28A, RAB23, LOC100506282, GSTA1, CCDC89, PCNT, TNNC2, NAAA, NEURL1, MPDZ, FYB2, GDF15, ARL4A, SRRM1, KDM5B, LEKR1, MAPK6, ARMCX5, TERF2IP, NAT10,
PIK3R5, NUDT11, IGFBP4, PLGLB2, NR4A3, LOC100287869, WDR97, SDAD1, AFAP1, TPM3P9, PHIP, FGF10, PCNX1, ZNF804A, UTS2, DAB2IP, SCGN, SLC25A53, LOC387820, EIF3L, SENP6, CERKL, ZNF318, CORO1C, SMIM11,
FUT1, ZCCHC7, TCEAL9, SLC7A4, NOP58, NKAPD1, BICRAL, YTHDF2, EGR4, NVL, GOLGA7B, EID2B, ADGRV1, RIF1, TRIM11, TPT1P4, XTBD1, ZNF251, PHF13, SPIDR, FLJ11292, RBM12B, ADAMTS10, RBBP8, CYP26B1,
ABCC1, PUS3, LRRC9, JAK3, NECAP1, SUPT7L, DAB1, CRYGN, SIN3A, RESP18, NSA2, GFRA2, CNGA3, PPIL6, TBC1D1, OSGIN2, FRAT1, CCDC177, CST6, ANKRD36BP2, CABP7, ASAP2, WDSUB1, LOC643201, PAFAH1B3,
PAGR1, SMC6, LIPJ, ASH1L, WDR27, RNPS1, VCX3A, KRT18P65, FLJ44635, NSUN5, BHMT, RAB28, SMAP2, CFAP298, NFAT5, CD200R1, AIM2, ZNF354A, SEMA3A, LINC00623, PTGR1, DMC1, PPID, IER5, SPATS1,
SCAF4, ABCA11P, FAM228A, WNT2B, EFNB2, GNRHR2, ZNF141, ANKRD20A9P, ZBED4, PARGP1, TCEAL1, EFNB1, GNG4, ZC3H12D, LMTK2, THRAP3, STXBP5, CEP290, DIS3, MMP16, TBC1D24, IMMP2L, DTX4, MTREX, MYO7A,
DAAM1, TSLIG3C, ZNF595, TNNI2, ZNF14, ZNF391, DACH1, POLB, GNMT, NWD2, PCSK4, IQCB1, EMC3-AS1, USP32P2, PSMB7, SPINT2, WNT8A, PDS5B, SSBP4, CDK13, LOC730101, RAI1, RAE1, UBA5, PSMG4,
ANKRD23, SMYD3, BOD1, GYPE, TRAPPC2B, TXLNG, CCDC186, FGF20, HTR5A, PARPBP, RPL17, WBP11P1, AQR, NUP205, TSG101, TSPAN16, NNAT, ZC3H14, LINC03124, GAS2L3, TTTY3B, LIN7C, DMKN, EML6, TENT4A,
RBM25, RASA2, THOC1, NACAD, MAD2L1, RFTN1, PPM1F, RAB9B, CCSER1, CTAGE10P, ZNF267, AFTPH, SPDYE5, DKC1, LSM5, SBF1P1, UBA6, GFPT2, EN1, MCF2L2, LYSMD3, LOC729603, RRM1, NAA35, TACC2,
GRB2, FASTKD3, SKOR1, RASGEF1A, SKI, TRIM17, TCEAL5, SERGEF, TMPO, NPY2R, DSTN, PAX6, ADRA2C, ZNF667, TMEM243, TLE4, FBXO48, DOC2A, AP4B1, ZNF519, NFU1, SRSF11, POGLUT1, POU5F1, LIG1,
ABCA10, NPM2, KLHDC10, SLC51B, HCG4, DTL, GOT1L1, CTBP2P4, GPR179, MED10, DEUP1, LOC100288367, ODF4, PIAS2, EXOSC2, SYT12, SNRPD2P1, SACK1D, CCPG1, IGFBP5, TMEM178A, ZNF483, GPR176, PRB1, FSIP1,
PTPN18, SGCG, PRC1, DGKA, PJA1, TMA16, GTF2H5, SFI1, ZBTB46, PIP5K1P1, FBXO46, GRIA2, ZNHIT6, ERP44, GRPR, HNRNPA1P60, COP1, MIS18A, HPSE, ANAPC10, SRP19, SETD4, H2BW2, BOD1L1, TSPYL3,
B4GALT4, CASP14, MRPL30, PNMA3, HSF2, TDRP, PLAA, FAM174B, LAMP5, NCOR1P1, CYP3A7, BRAF, KIDINS220, RAB3B, SOWAHA, SERP2, CSTF3, ANXA7, LXN, ERBB4, FIGNL1, DNAJC9, LPA, TMIE, TSPAN19,
ZNF732, CCNC, RPL7, DNAJC2, RPF1, MTHFD2L, RBIS, TSTD2, LOC730153, RASA1, UFM1, CFDP1, ICMT-DT, SRSF12, LSM3, RASL11B, SLIT1, FAM184A, RARS1, HFE, EML5, IL36R, ZDHHC8BP, DONSON, ZNF799,
HDDC2, CDKN2AIP, PPP1R2, POTED, TRIM48, FAM218A, EXO1, SNAPC5, ZNF497, BTF3L4, VEPH1, UNC5A, HUNK, TRMT6, GABRG3, CDH3, NIFK, RPL13AP3, MESP1, OBSCN-AS1, MSH2, WRN, TSPYL1, F2, SPAG1,
FBXO42, SOCS5, RPL27A, ZNF165, CES3, IGFL4, ITPRIPL1, KLHL1, ULBP2, GCNT4, SLAMF7, GOLM1, CALHM1, RANBP1, ST7-OT3, NPIPB15, PPP2R5E, PRRC2C, TMEM128, DUSP11, MAT2B, OLA1, CANX, CHIC2, FCRLB,
HMGB1, LOC646517, REV1, C2orf81, HMCES, VILL, ZSCAN12, PARL, USP6, N4BP2, ARPC3, PRP4K, ZC3H12B, PRPF39, U2SURP, SYT14, FBXO28, ZNF776, VAMP4, RFLNB, DCDC1, LUC7L, ZDHHC21, TRMT112, FBXO16,
LYN, DNAH2, BAHD1, MINAR2, LRCH4, PKIG, CYB5D1, TCEAL4, SHFL, STRA13, NUF2, SUMO2, GSTM5, KIF22
